adult anterior midgut epithelium
Drosophila melanogaster, FlyBase phenotype annotations (phenotypic class, or the anatomical structure affected)

Anteriormost part of the adult midgut epithelium, bordering the acidic middle midgut at its posterior end. Enterocytes have distinct morphologies in different subregions of this portion of the epithelium.

Identifier: FBbt:00007040
Parent terms: is a cuboidal/columnar epithelium; is a gut epithelial section; part of adult midgut epithelium; part of adult anterior midgut

Genes whose perturbation gives this phenotype (1):
- Sox21a (Sox21a): Sox21a<6> PMID:26690827
